Organism: Homo sapiens
Source: Probes & Drugs

Targets (4):
- ADORA1 (adenosine A1 receptor): antagonist; biochemical pActivity 6.43
- ADORA2A (adenosine A2a receptor): antagonist; biochemical pActivity 6.18
- ADORA2B (adenosine A2b receptor): antagonist; biochemical pActivity 8.63
- ADORA3 (adenosine A3 receptor): antagonist; biochemical pActivity 6.0

Compound: ATL802
